Organism: Homo sapiens
Source: Harmonizome dataset CTD Gene-Disease Associations (part 1 of 2)
Set type: disease
Association: gene-disease associations by manual literature curation
Measurement: association by literature curation

Genes (5729):
CHST1 DDIT4 SLC18A2 CNR1 BCL2 EPOR TH ZNF274 LRP8 CHRNA7 IGF1 NTF3 NTF4 LRRK2 SOD2 SOD1 MAPK3 MAPK1 CASP8AP2 ADORA1 TNF SELENOP TGFA PLAT CNTF
APP APOE NGF NGFR CDH2 EPO ETS2 NOS1 PTPN5 IFNG ADRA1B PSEN1 OTX2 TSC2 GRM4 EIF2S1 FGF2 LEP CHRNB2 BDNF GRN MPZ GRIN2D F2 SPP1
CTNNB1 KCNJ6 KCNJ4 GHRL AGTPBP1 ATXN3 CASP3 XDH PPARG CDH1 SLC6A3 CD4 CD9 ZMAT3 BAX PRKN CD44 SNCA BAK1 VPS54 CP SLC1A2 APLP2 PANK2 DDC
JUN CAT FOS NOS2 IL1B RELA IL6 HMOX1 AKT1 CASP9 MAPK8 NFE2L2 TP53 PTGS2 NFKBIA EGR1 GFAP DDIT3 CCL2 NFKB1 GSK3B HSPA5 CREB1 VEGFA CDKN1A
BCL2L1 CYCS GSR CXCL8 CASP8 MYC CCND1 TGFB1 PARP1 TAC1 NQO1 MAPK9 GPX1 IL10 MAPT GCLC CASP7 FN1 GAPDH CYP1A2 MMP9 MMP2 ICAM1 HIF1A GSTP1
IL2 EDN1 FAS ALB ABCB1 S100B COL1A1 CYP2E1 STAT3 AIFM1 ATF4 GRIN1 ACHE NOS3 MAPK14 AGT NR3C1 CYP1A1 IL1A NR4A1 GADD45A VCAM1 ABCC2 ATF3 SERPINE1
TNFSF10 CEBPB JUNB GCLM DRD2 EGFR GSTA4 CCNB1 SLC2A1 CCL5 MPO PRKCD CASP1 BNIP3 BAD CDK2 INS UCP2 VIM HSPB1 GSTM1 ACO2 G6PD XBP1 GRIN2B
TF DUSP1 TFRC HSPD1 PCNA PPARGC1A HSP90B1 PRKCA FASLG CTSD PRKCE HSPA8 CCN2 SIRT1 CYP3A4 TGFB2 CDK1 TIMP1 CKB TLR4 ABCG2 BIRC5 LPL GLUL PENK
PRDX2 LHB CXCL10 APAF1 SP1 PTK2 ABCC1 NPY SLC1A3 EGF NCF1 HSPA1A IKBKB PCK1 MCL1 ITGAM TXNIP TXNRD1 COL1A2 HSP90AA1 ITPR1 CXCL2 CD36 SULT1A1 POMC
AHR GRIN2A BID CYBA SRC CCL3 CD14 CCNA2 NEFH ERN1 FOXO1 MT2A MMP1 RGS2 GAP43 XIAP TNFRSF10B PRKCB TOP2A ACTA2 ODC1 GPX3 ACTB EIF2AK3 CAV1
RAC1 HSF1 GSTA2 HRAS PRDX1 MMP3 CEBPD SGK1 POR NTRK2 RPS6KB1 IER3 CASP12 ENO1 PDK1 BIRC3 PPP1R15A STAT1 ANXA2 GPT ATM HSPA1B CLU CYBB MAP2K1
CDKN1B IL4 CRYAB MMP13 FOSL1 CASP4 CCNE1 RRM2 MTOR ABCA1 ELK1 EIF2A ALDH1A1 GAD1 CXCL12 IL18 PLA2G4A ALDH2 PTGS1 CCNB2 MAP2K6 MGST1 TNFRSF1A GJA1 ID2
EDNRB RB1 CPT1A BBC3 PRDX6 FSHB PRNP RAF1 BCL2L11 CASP2 CHAT HSPA9 FLT1 MDM2 NR4A2 TRIB3 CTSB SOD3 PRKAA1 PDYN ATF2 MAP2 MAP3K5 GSTA1 THBS1
ARNT TJP1 NAMPT MYH7 EIF4EBP1 SREBF1 SYP MT1A PIK3R1 SCD MBP CXCR4 F3 NR1I2 CFLAR NEFL CCND2 GCH1 IRS1 IRS2 CXCL1 ANXA1 LDHA CCND3 CASP6
PKM BMP4 ESR1 PPARA ITGB1 UCHL1 MKI67 ADM MAOA IL12B HERPUD1 NDRG1 SOCS3 TIMP2 IGFBP3 CREBBP ADIPOQ SLC40A1 SLC6A2 FTH1 SQSTM1 GOT1 COMT PDGFRB TXN
CYP19A1 ABCC3 CALR GDNF PPP1R1B FASN S100A4 RGS4 BECN1 GSN TIMP3 COL3A1 ALAD DBN1 C3 FOXO3 DRD1 CEBPA IGF1R RELB KLF6 SELE PLD1 ANXA5 NRP1
LGALS1 DUSP6 ARC H2AX GDF15 TTR MAP1LC3B SLC11A2 IL12A ATF6 GSTM2 CCNA1 NES INHBA ATP2A2 TK1 TNFAIP3 PDIA3 CTSL CSF2 ADORA2A SLC2A4 SERPINH1 UBC NEFM
CAMK2A VDAC1 ALDOA GPAM CYP11A1 IGFBP5 ARG2 B2M JAK2 G6PC1 PRL APOB UBE2C NUPR1 NPPB CYP2C9 CDK4 SLC1A1 HMGCR GPX4 KLF5 FYN NPPA CRH PGK1
INSR TGFBR2 NFE2L1 PLAU CD68 ALDOC ATP1A1 SLC2A3 CYP1B1 TNFSF11 GABRA1 RUNX2 FOSL2 ATP5F1A GLS FOSB PTK2B LDHB TNFRSF11B SMAD3 CDC20 GPX2 CALM1 COL18A1 FKBP4
UGT1A1 STAR AGTR1 PON1 PTEN PDK4 EGR2 MCM4 GUSB COL6A3 GADD45G MT3 MSMO1 BIRC2 JUND CALCA DIO2 GSTA3 AR ZFP36 TPI1 FADD GRIA2 HGF SDC2
HK2 HMGCS1 GRM5 AQP4 ANXA3 FGF1 MMP14 GNAI2 ABCC5 CKM TAGLN ALAS1 AQP1 SLC16A1 GEM HMGCS2 AQP3 S100A8 CTH OPRM1 EZR TPM1 ACO1 COL4A1 APOA1
KLF4 EIF5 DLGAP5 SLC30A1 HOMER1 HSPA4 CHUK CYP2D6 BUB1 EPHX1 NCF2 OCLN COL6A1 PARK7 PDGFA S100A9 CHAC1 CFL1 NOX4 CITED2 DNAJB9 GADD45B ARHGDIA MAP2K2 KEAP1
MCM2 EFNA1 SLC7A5 BRCA2 PLAUR E2F1 PFKP ATP5F1B LAMP2 IGFBP1 DNMT1 ANGPTL4 TFAM BTG2 A2M SRXN1 GUCY1B1 PHB1 RHOB PLA2G2A MT1E TNC F2R HMGB1 AKT2
SCARB1 ALOX5 CDC25C KLF9 MAOB RAD51 ACAA2 GNAS TRPV1 FKBP5 BRCA1 PLK2 PTX3 KDR ME1 COL12A1 SLC20A1 S100A6 ENPP2 BACE1 ALPL NRF1 APEX1 SQLE SLC2A2
G0S2 CLDN1 NFAT5 ACACA EEF1A1 PER2 GATA4 IVNS1ABP PDGFRA GSTT1 PRIM2 CDC42 PMP22 CD86 IFRD1 SLC7A11 EDNRA OLFML3 BAG3 MT-CO1 DPP4 GABRG2 BCAT1 RASD1 HBEGF
AGO2 STIP1 HSPE1 FABP5 COX4I1 NFIB P4HA1 ASS1 NME1 SHC1 DLD EEF2K DNAJB1 PCK2 PMAIP1 REL CHEK2 CALM2 CYP2C19 FABP4 CALB1 SLC39A10 DIABLO SLC1A5 CBS
HSD11B2 RARA ABCG1 HSPA2 MEF2C SLC9A1 HDAC1 HNF4A CYP7A1 DKK1 PPP3CA LIF CREM HMGB2 BHLHE40 IL1R1 ELOVL6 EIF4G1 GLB1 ORM1 ERCC1 PLIN2 PSAP OGDH ASPM
MYLK TGFBR1 KPNA2 KIF23 MAP2K4 ERBB2 GSTO1 CYP17A1 ID1 ACSL1 PRKACA PVALB UCP3 PPARD ABCC4 MSH6 PPP1CA CX3CL1 CDKN2A CDK6 CCN1 MXD1 TKT LITAF HSPA1L
APOD AURKA AK4 HNRNPA2B1 GSS CACYBP UGT1A6 TIA1 RET ATP7A GUCY1A1 ARG1 HSPH1 GAD2 ADRB2 IDI1 CYB5A INSIG1 SERPINB2 FGFR1 BGLAP EMP1 MAP3K1 ADIPOR2 CA2
TSPO MMP7 UCP1 VDR GCNT2 PDIA6 FBLN1 SLC16A3 IL7 RHOA CISH OLR1 DUT VCAN BMP2 BCHE IGFBP4 PLCG1 ACSL6 COX6A1 RBMS1 EP300 SORBS1 UBB TTC3
SLC2A5 CCR2 IRF1 CRP CALB2 NT5E CAPN1 TLR2 CKS2 GSTT2 LOX PCDH7 SMOX SPARC LBP LCAT KRAS ACADL SLC39A8 IDH1 HADH GSTM3 CHEK1 CYP2B6 SLC39A14
MARCKS CDK5R1 LIMA1 PKP2 RPS6 MYCN CALM3 BGN CDKN2C SLC25A20 JAK1 RRM1 NFKB2 ACTC1 NCAM1 KIF1B RXRA ENO2 FABP3 MAFF COX7A1 CCL4 PHLDA1 LRRFIP1 NABP1
CDKN1C THY1 ANXA4 GAL CD24 CDH11 SORT1 S100A11 CEBPG GPD2 SORD ECHS1 LDLR KIF20A KCNMA1 SPTAN1 RGS5 TUBA4A TNFRSF10A SLC22A5 PLCB1 RHOU ACLY GHR IDH3A
TOP1 ID3 ENC1 EGLN3 FGF21 EIF4E COQ8A FDFT1 CYP2C8 LAMC2 DNMT3B ESR2 PDE4B AKR1B1 PDHB TUBB SPSB1 CPS1 ABL1 SKP2 CDC25A NEK2 NDRG2 BTG1 HES1
GALM PLP1 ROCK1 ITGB5 NOVA1 AKAP9 TSC22D3 IRAK2 SLC25A1 ZEB1 RORA MIF MGMT LEPR GATA3 CDC6 DFFA ETS1 ACTA1 MYL1 ATF1 BCL10 NAT1 SESN2 NFIL3
SAT1 CES2 PSMB9 PHGDH PKLR P4HB KLF10 CHI3L1 KCNJ8 MDH2 SRGN AGER KLF2 PRDX3 AOX1 COL2A1 ACADVL LCK ACOX1 HPGD GABPA SNAI1 ACAT2 PRDX5 ASPA
CD38 BMAL1 STAT6 SLC6A6 PDGFB CD151 ACADM PBK IL1RN HSP90AB1 ITGA2 MFGE8 RND1 TACC3 FST CHST15 NEDD9 IFIT1 MAP2K3 DNAJA1 BUB1B TSC22D1 FMO1 ATP6V1A HSPB8
DGAT2 CPT2 SDC4 MYL9 TUBB3 NRG1 TNFAIP6 MGLL LAMP1 HEPH CYC1 PPP1R12A AMPD3 MYBL2 GTF2H1 DRAM1 ABCC6 ROCK2 MX2 CAMK4 CCNE2 AREG CFB ACACB LYN
LMNB1 NTS PGD EPHX2 PLK1 CCNG2 FBXO30 PPIF KCNH2 CALD1 ZBTB16 RAD50 PECAM1 PHLDA2 MAP3K8 KLHL24 HMGA1 GLO1 PPL MDK NFKBIB SPHK1 IREB2 CCPG1 GPD1
MDH1 VASP EHHADH TERT EPAS1 MME MT1X MAP1B NQO2 NR1I3 ANPEP ECT2 IFIT3 PINK1 TGFBR3 SMAD2 SLC3A2 CD55 HAMP TPM3 ERBB3 LCN2 CFTR REN ITGAV
EGR3 CDO1 CIRBP MT1G IL11 ENTPD1 ASNS RASSF4 H2BC5 DUSP5 COL6A2 DSP EPS8 ZEB2 PRKCG STAT4 IL2RA DUSP4 IL5 PROCR AHCY PRKAA2 TNFRSF1B MKNK2 OGA
ACADS MAP3K7 DBF4 RBBP6 THBS2 HTRA2 ABCA5 PSD3 BMI1 SOCS2 SELP MGP PAWR SMAD1 NUF2 SNAI2 HADHB POLA1 ITGA5 TAP1 RND3 MGST3 RACGAP1 FTL NR1H3
RPS6KA5 ETFB MT-CO2 RPS6KA3 MAL SERPING1 MTR SLC4A7 GABRD NUSAP1 MCM3 FGA SLC29A1 ALOX5AP PER1 WT1 ECH1 HTR2C CSF1 PLTP PVR PPARGC1B HSD11B1 GPC1 STAT5B
KAT2B CCNL1 ITGA6 SFPQ NUDT4 AKR1C3 MAPKAPK2 GPER1 TNFSF9 HAS2 C1QA CTSK FGF7 ADA NOTCH1 OGG1 CD40 LAMB1 COX5B CS HSD17B4 DNAJB4 F10 FCGR2B SLC12A2
SLC8A1 SOS1 HOPX TANK ITGB3 ATP1B1 MCM5 PTGES SLC17A7 RAMP2 H2AC6 PLN VWF HMMR PIM1 NHERF1 CD47 ID4 PRLR MET KCND2 COX5A HMBS PRDX4 TRAF6
VTN PTGDS BCL3 COL11A1 NEDD4L NR2F2 SERPINE2 NUCLEOLIN VLDLR PGR UGCG PDIA4 ADRB1 GFRA1 TFAP2C CES1 SAA2 TXN2 MAPK10 TPM4 GLUD1 GSTK1 CDKN3 UNG KNG1
S100A10 GRIA1 PRKCZ CCAR1 GCK MB USP18 MYLIP SMC4 CROT RTN4 EIF2AK2 RBL1 UHRF1 DPYSL3 UBE2B GFRA2 TYMS CCNG1 ENO3 POLE2 ATF5 PGAM1 AVP DHFR
IFNB1 STC2 SOX9 ALPI KIF15 ASPH ELK3 ZMYND8 GAB1 STRIP2 TUBA1A UGDH DAB2 MAT2A CEACAM1 CD80 CCL7 PLSCR1 ATP1A2 AKR7A3 SLC22A7 GSTM5 PPP1R3C PYGL TRH
SLC22A2 TRAF4 CARTPT FNBP1 ARHGAP5 SEC62 ITGA4 CRHR1 GRB10 ACKR3 PLK4 GPNMB LPIN1 HAVCR1 BIN1 IFIH1 EIF4G2 BAZ1A FOXP1 TNS1 NFATC4 G2E3 NR1D1 IL17A CCL20
PTGR1 RGS16 POU5F1 HELLS TGIF1 ITGA3 FANCI GNA13 SOX11 E2F3 SIGMAR1 CXCL6 DHCR7 CYP2A6 SLC31A1 SLC27A2 ACSL3 DAPK1 FGFR3 MSR1 CD63 PGF FDPS MCM6 LY96
DLG1 ERBB4 NDUFS1 VEGFD CASP10 NREP E2F8 NCOA3 BAG1 CYP27B1 FOXA2 HNF1A LYZ KISS1 CTNND1 ZBTB10 FAM107A CHRM1 EEF2 LTF RGS1 DMD PRC1 ENTPD4 IFI16
CAMK2B ABCD3 CBR1 SLC5A5 SLC38A2 LTA GBP2 TNFRSF12A INA SIRT2 RFC5 HIGD1A CDK5 ATP5MC1 SFTPB POSTN ATR TUBB2A ATP6V1C1 MBNL3 SEMA4D HTR2A GLRX CCNF SESN1
CD74 ARL6IP5 ANKRD12 SLC6A8 TEK IL3 RBPMS SLC25A4 NFIX CTSS TCF4 NCOR1 SOX4 SHANK2 COCH ATP1A3 S100A1 HOXB9 TFF1 NOL3 TRIP13 PGRMC1 ABLIM1 GMFB NDUFA7
RRBP1 HJURP FBXO32 ABCB4 SLC22A6 TNNI3 TFPI S1PR1 IFNGR1 PSMD12 PFKL DIO3 TES LAMC1 TIPARP MTM1 GPRC5C NUMA1 BORA TSC22D2 MED17 NELL2 MED13L HMOX2 MAFG
SMAD4 KCNA5 ACADSB SSR3 NAV2 MEST P4HA2 TNFRSF11A OPRK1 IGFBP2 RAN FADS1 CENPF NOCT RAMP1 PDLIM7 CRYZ TXNRD2 HPRT1 DDAH1 XRCC1 NFYB RPL5 SPRY1 DLEU2
SLC6A4 CYB5B RAB31 CSF1R MMP10 PTGER3 TUBB6 RCAN1 CCK EMX2 KRT8 PPIA RACK1 FABP7 IER5 SMC2 PTHLH TMPO CPT1B P2RX4 ATP5F1D TCF3 PLCE1 TJP2 PSIP1
ALS2 ARHGEF7 SRSF3 PPP1CB RASA3 JDP2 ATP7B ACE NR4A3 CDCA3 DRD3 DECR1 DNAJC6 LGALS3 OGT DRD4 SLC5A1 ADAM9 RECK SET CHRM2 BCL2A1 IL33R HADHA MYH6
FLRT2 REV3L PCYT1A TRAF2 TBC1D4 CREBRF PAPOLA THBD CAMKK2 WNT4 MUC5AC SDHA PNOC PERP RAD23A CLDN2 PLCB4 SFRP1 NR2F1 MYO1B ACSL5 CCDC88A CBX7 ABTB2 MFN1
CD70 RBP1 IL6ST SERPINB9 ETFA PSMC6 ST13 GLI2 HIVEP1 HNRNPDL GGT1 PCSK9 CKAP2 TRADD BARD1 LMCD1 PLA2G7 CHRNA4 MTHFD2 STMN1 NASP NOX1 CLK1 COL5A2 CAMK2N1
KYNU FBXO5 TNFRSF19 CDC27 PCYOX1 NDUFS4 LRBA SPTBN1 FOLR1 SCNN1A TYR INSM1 HTR1A OAZ2 SMC6 KIFAP3 DCN AURKB TYMP FOXM1 RBP4 RIPK1 CH25H GSK3A TPP1
CRIP2 CSNK1D NNT SOX18 ATP2B4 MASP1 ITGB2 HSD3B1 SCN1A DTNA TRA2A CXCL9 CXXC5 TENT5A CFD FBN1 MAD2L1 PON2 ACP5 SELL LPAR1 CIDEA HMGA2 PRSS23 EFNB2
ANGPT1 BDKRB1 SLC66A3 ARHGAP24 C1QTNF4 PIK3CA NPY1R QSOX1 MT1H PBX1 EIF1 IFITM3 GM2A SST PTPN1 SLC22A8 ADAM17 ALDH1B1 CSNK2A1 GRIN2C RPL37A CALCRL MMP11 NDUFA5 OAT
NID1 SERINC3 ANKRD37 FLCN IVD DLAT CCNT1 PTPN11 SCD5 EPRS1 BAZ2B CXCL3 CXCL5 SLK S100A13 ABHD5 MACF1 RHOBTB1 FRY PNPLA8 FZD2 RRAS2 APLN HIPK2 AXL
SLC22A4 TPX2 PPP2CA FBP1 DES WEE1 GABRB2 CDC25B TGFB3 SMAD7 RELN NBN ENDOG ALAS2 SHMT1 GPAT3 HNRNPH1 SPON1 IL2RB ATP1B3 MSN PDLIM1 KPNB1 CXCL14 VDAC2
SLC1A4 MIR21 GRK3 TPR COX6B1 MAG GABARAPL1 PSME4 C2 CPLX1 NAIP RGS13 UBASH3B ALDH3A2 IGF2 PML PAX6 PNPLA2 RARB TP53INP1 PTPRD PTN BLM FGB ITSN1
UBE2L3 PTPN3 SLC51B AGPAT3 PPP1R3B RARRES2 PLXNA2 COX17 PRKCI PHIP PSMB5 CDCA8 PLOD2 RNASE4 RFC1 GALR2 TNFSF14 COBL IDS NPC2 DST EIF4A1 GOT2 CAPN2 KLHL23
EFNA4 PF4 IKBKG FUBP1 PRKD1 CMPK2 SLC38A4 GAA TPD52L1 ACOX2 ANXA6 SLC27A1 SAA3P ZFP36L2 CSRP3 TNNT1 RNASET2 ATP5ME JCHAIN ATP8A1 FH YWHAE PLPP3 GAS6 PLG
EEF1A2 COX6A2 PLAA UBE2D3 APOM LTBR RABGAP1L GABRA4 CLIP1 SACS YWHAB CHKA RPS6KA1 E2F2 MTF1 FHL1 LSS IDH2 ECI1 BHMT AKR1A1 NGLY1 TSHZ2 ANKRD22 S1PR5
ZFHX4 CD58 NDUFA13 CLN8 STK17A PHF20L1 ADCY5 MAP4 NANOG DMAC2L ARRB1 WNT5A HACL1 TRIB2 DAXX ALCAM RHOQ ACSL4 CTSH PTGIS IGFBP7 AK2 PA2G4 UGT2B17 LMNA
FEN1 VCL THRA SLC22A1 RGCC UBE2L6 ATP5PD MMD STX3 HPCAL1 IL17RB NFATC3 GBP1 NCOA2 SLC17A6 GRIK2 SLC25A27 EHBP1 SRI MT-CYB MBTD1 CSPP1 CLASP2 GPR88 CCL11
SDC1 ATP5MK CCKBR CAMK2D MMP12 GRB2 CBX5 HDAC3 ATP5PO MAPK11 PAPPA RIOK3 NDUFV2 FBLN2 MFAP4 CBLB CDKN2D CCS BRAF CLDN4 PROM1 RPSA PDCD4 PSAT1 SLC22A3
MYD88 PTTG1 RAD54B CHCHD10 ARHGAP26 GALNT10 SMTN MAP3K4 TLN2 PALS2 FKBP1A GNB1 IRAK1 ISG20 GATA6 RBL2 SLCO4C1 SRGAP2 ANO3 NIN PSMB6 GSDME RPS27 RPL7 TFAP2A
AK3 EIF3A BMP1 CA12 COL8A1 TMT1A POLA2 UQCRC2 DDX17 RPS2 PSMB8 SFRP2 ERCC4 SDF2L1 TRAF1 GATA2 PIR ATRX ZFAND2A ALDH6A1 CSF2RA CDCA7L UROD KLHL21 POLR1B
NFE2L3 NDUFS8 FNTB FAM162A KRT19 AGRN ABHD4 FADS3 MEF2A HBA1 RETN GATM BMP7 HEXB PEBP1 PSRC1 MX1 PLAGL1 CES3 CDKN2B TGM2 FABP1 DENND2B PLCD3 CNKSR3
MIA2 GNG4 HSF2 MT1M MFAP3L NEB RTN4IP1 PARM1 SLC6A1 MTF2 ERRFI1 SYT1 CDC42EP3 SERPINA3 ARPP19 RSAD2 IL4R CPE ELN ITPKA NCAPG CD81 MALAT1 PMS1 OSMR
TFR2 PARP14 UBE2T MTTP AKT3 SAA1 FMO5 FCER1G CALU SYNE1 CTF1 FZD7 MAP4K4 PER3 UQCRC1 TBL1XR1 POU2F1 ACTG1 HDC CST3 GH1 SLC7A1 PSMC5 TALDO1 S100P
CYP3A5 CDCA7 PLA1A ELL2 ANK3 H2BC21 PSMC3 NAB2 TLR6 EPCAM CCR5 NFYA EXT1 CKAP4 ARL4C H2BC4 HEXA HIBCH NARS1 SNRK NDUFB3 B3GNT5 ALPK2 AKAP10 ABHD11
CYP27A1 GSTZ1 HTATIP2 PAPSS2 TFPI2 MVP KIF2C PDHA1 ERO1A HNMT DNAJA2 IFNA1 LIPA PAH NCOA7 TSHZ1 POLQ KALRN CD93 KLF12 YPEL5 BCL6 CYP24A1 ART4 MRPL18
NGB PEX13 TMEM14A MRAS H1-2 APC BNIP3L RFC3 GMNN OGFOD1 VGLL3 DAG1 NUP153 RUNX1T1 DYRK2 ATP5MC3 DDR2 SMOC2 TARS1 MYOF BBX TNIK SELENBP1 ADAMTS1 HSPA6
KYAT1 MRC1 PRODH CHORDC1 SLC25A10 MTSS1 PDPK1 STAT2 ARRDC3 TNFRSF9 HBB MIR22HG SCAF11 GABRP APLP1 EZH1 NDUFB6 NRXN3 PLPPR1 PPP1R15B CRLF1 SAA4 HSD17B2 CNR2 XRCC5
LRP1 HK1 RPL6 FGF9 CENPE XPA CADPS2 SORBS2 EGR4 SDHB MOGAT1 ARHGEF3 MEX3B ARAF CD8A CAST WSB1 FANCD2 PAK1 SORL1 SYTL5 RSPO3 LCMT2 ABAT PHLDA3
ALDOB PDK2 SERPINB5 VHL ERCC5 NCAPG2 SLC39A4 ENPP1 PIGA IRF9 KL LY6E FLRT3 BRWD1 ADNP TMEM45A SBK1 GNAL TFB1M HEATR1 METRNL PEX2 SPA17 SIVA1 N4BP2L1
SYN2 WDHD1 HMGCL ADHFE1 MAP1LC3A ARHGAP18 NR1D2 DGAT1 DBP AGTR2 SLC10A1 BCL2L2 PTPN6 ATP8B1 PNRC1 GABBR2 SIK1 TUBB2B IL15 UPP1 TTK KIT IL1R2 ERICH1 SLITRK5
TRPM3 UBE2D2 TIMM10B SPTLC2 PYGB RIGI TYRP1 NRTN SQOR ART3 MMAB SLC38A3 KLK6 MANEA MCTP1 UAP1 EPSTI1 ATOX1 FNDC3A RHPN2 PLSCR4 RGL1 MIR17HG BBS4 TSPAN5
ITGB6 AK1 PAFAH1B1 GRM1 TNFAIP8 KIF20B CSRP2 SRSF2 INHBE VNN1 BLVRB EZH2 ACAT1 PDGFC DACT1 PFKFB4 TNFSF4 RRAS SPRY4 KDM3A ETFDH JAG1 DNMT3A C1QB ANKRD1
PDE4DIP POLD1 ATG5 GRIA4 HCRT SAMHD1 RNF19B PLEKHB1 SUB1 MORF4L2 MT-ND1 SATB2 AKAP12 RLF MOG RIF1 KCMF1 PHF3 DOCK11 SYN1 SULF1 DDX5 LDLRAD4 SPTLC3 LMO7
SYBU PCOLCE L2HGDH PBRM1 PNPLA3 ARL8B PELI1 RCAN2 MTUS1 NFATC1 LGALS3BP ADK ELF3 NPM1 PTP4A1 EN1 ALPP TMEM163 EOMES N4BP2L2 ETNPPL OGFRL1 REV1 NMU CNN2
RPLP1 ATG12 PEMT MLLT3 RPS16 SRD5A2 ORM2 GTSE1 NPR3 SHCBP1 TOB1 RBBP4 TLR3 TMPRSS2 ITGAL XRCC6 PFN2 HNRNPA3 BBOX1 ADAM8 ADCY7 SULT1C2 ERCC6L FXYD5 RBM39
DPYSL4 KNSTRN NME4 PPP3R1 IDO1 TACSTD2 SPARCL1 NFKBIZ STAT5A RAD51AP1 AOC1 SRM PRUNE2 HDAC8 MFNG ECI2 TRPC1 CGB3 DHRS3 MAF FANCG LIN7A SKAP2 PLAAT3 KCNE1
RPL27A IMPA2 RBBP8 DLC1 HSDL2 ATP5F1C RBM24 UBTF DAB1 DLG4 CORO2A ROBO2 SP7 PLXNB2 SCG2 BNIP2 PTPRR DTX4 ASRGL1 PARVA PRIM1 CLIC4 WARS1 SHH SRSF1
ANLN ADORA2B HTR1B SFN DBI NR1H4 APBA1 ENPP4 RIPK2 TUBA1B FGG PMEPA1 MAPK13 SP3 LGALS8 FSCN1 ABCG5 OPRL1 DNM1L COL7A1 MTHFD1 MSX1 RGN CRABP2 PRKG1
STC1 TRPC6 HHEX ADCY9 LHX2 CTSZ PPID RAB5A TMED5 MYBBP1A ABHD3 UPF3B IRX3 BMP5 COL15A1 EPS8L2 TENT5C DNM2 TRIO CLOCK CLDN11 PIM3 SLC6A11 SEH1L TICAM1
ANGPTL6 GTF2A1 EYA2 ELK4 MIR146A SEPTIN8 SEPTIN6 THRB H6PD PPIB DSC2 HNRNPK GPRC5A TSC1 DHRS2 STEAP4 ST3GAL5 TNNC1 NDC80 THRSP NR0B2 OPA1 INPP1 ME3 LRIG1
NDUFB2 GPI AFP SERPINF1 ADD3 AVPR1A PRKAR2B WWOX YWHAH HSD17B12 CCN3 GK CDK7 SLCO4A1 LIN7B NDUFB4 PRPF40A RBM4 MAPRE3 IL27RA YPEL3 CTSC GSTA5 CEP128 SALL2
SOWAHA AJAP1 FAM117A PPP2R3C PAPLN TMEM144 RAB11FIP2 DUSP10 IL7R TSHB SLC19A1 PFKFB3 IBSP BAIAP2L1 CHN2 PSMA3 NUP88 PITX2 RAPH1 NME7 CHRNE FGD4 MAL2 DEFB1 MYOG
DPP3 PDX1 CHPT1 CLCN3 IL6R LAPTM5 ARHGDIB PABPC1 GCG PNP ZFP36L1 CD83 HPCA CHN1 POPDC3 GRM3 SAXO6 TRIM14 MTDH CDK5RAP2 MIB1 TNNC2 AGXT DKC1 DDB2
SHMT2 PIK3R3 SGMS1 ETV5 LIPG PITPNC1 CLMN F11 HDAC6 CDC14B NPL MYO1E CAP2 TJP3 LBR MT-ATP6 HES5 PCLAF COLEC12 GAS2 PCCA SELENOM MGST2 SIAH1 ZNF148
TMEM64 DGKH DNM3 TAT C4B AZIN1 GLDC H19 FSTL1 MRE11 CACNA1C MAP3K6 ECE1 SLPI PLA2G5 NUCKS1 BDH2 NEUROD1 ANK2 IFI6 ADRM1 SARS1 SIRT3 MCF2L FRMD4A
CLMP PLCD4 BCL2L14 RAB5B HNRNPD ITM2A PLXNC1 PBXIP1 PURB PRKX SPHK2 BABAM2 TANC1 ARID4B DOK4 SPCS2 HAL EIF5A LIFR BOK WFDC2 CTNNA1 MT1F AMACR LXN
DPYSL2 ILK YBX3 ITGB8 CKLF AVPI1 CAV3 KIF18A TRAF3 GNAO1 TNFSF12 PAX8 EDEM1 GOLGA4 MBNL1 AKAP1 HINT1 COX7B DAP3 YAP1 SC5D MCM10 DPYD ANP32A PRKACB
BDH1 CNN1 CNN3 GBE1 GLA FAH ZBTB20 GOLGA8A EPB41L1 FAT3 EFCAB7 RBM4B SCAMP2 RFFL BUB3 DCAF8 METRN FNIP1 SLC30A10 HJV COXFA4 NDUFA1 MID1 TMTC4 PEX3
BICD1 CYB5R3 BIK CENPA CCR1 SPC25 AKR1C2 TDG SPDL1 HNRNPAB HNRNPR RANGAP1 SLC6A12 CUX1 FOXP2 NTSR1 PGM3 ANGPTL2 EGLN1 LOXL2 CENPU GABRA2 XAF1 PAK2 C9
LEF1 KRT18 GCNT1 SPART TMCC1 CLPX PCF11 UCHL5 TLN1 STRBP EIF1AX PCDH9 PPP2R5A TMEM98 PLCB3 CREB3L3 TNPO1 PLEKHA2 PRRC2C PSMB2 SLC4A4 EDN3 TDO2 SPRY2 ZMIZ2
HP FTMT TMEM120B HSPA4L EXO1 CPEB2 SMAD6 HILPDA F13A1 ARID5B LBH H1-10 MERTK MBD1 SLC41A2 PROX1 MIR150 MIR214 NELFA GPAA1 RTN3 USP49 GNRH1 AIF1 HSD17B10
RYR2 IFITM1 GREB1 FMO2 MAFB YWHAZ DNAJC3 ADAM12 PLPBP EPHA5 PLLP BAG4 RNF145 TOMM70 FABP6 SLC30A2 GFOD1 ZCCHC7 PTPRA MYH14 DVL1 KAT6B SPATA20 PIP5K1B PPP3CB
PLA2G12A TFDP2 DDX21 WWTR1 ACOT7 RPS10 SUMO1 NSF TOPBP1 SPC24 KIFC1 MELK BACH1 TNFAIP2 ESRRA H1-0 SAP30 FRYL FAM171B HERPUD2 ANKHD1 PPM1E ZMYM6 PDS5B FAM13C
MCM7 IRF7 SH3KBP1 NCOA4 CAVIN2 ARHGAP11A DDT CDH3 GAS5 GAS7 CLGN RECQL4 PPP2R2A ELOVL3 BCLAF1 TNFRSF21 CD59 NCAPH TCF19 NTRK1 FBL SLC17A5 ADIPOR1 HLA-DQA1 CHSY1
NAV3 ATL2 LIMK2 LIMK1 PPP5C GALT RBM33 NAA15 GABRA6 PLEKHO1 PLEKHA5 TIFA SOCS5 COL13A1 TRIOBP CHST9 LMBRD2 PROS1 NRIP1 CYP4A11 PDXK PSMA1 SNAP25 AKR1D1 C5
PDP1 CSF2RB CRELD2 KLKB1 UGP2 COX7C PIK3CG RSRP1 EFNB1 CSF3 ISG15 PPAN TRIM59 SLC32A1 QDPR MR1 PALMD PIN1 PIK3R2 CD302 FGF5 CTPS2 SGO2 SGK3 PDLIM4
ATP5MG SMARCA5 DHCR24 RASA2 CEMIP SOWAHC CREB3 STRN YME1L1 TCIM DACH1 GRHL3 HINT3 PTPRH EID3 CNOT7 TTC7B CDCA2 EEF1G P2RX7 NOLC1 LUM TMEM97 CCR7 GNMT
MVD F5 ABCB11 PLOD3 NSD2 MRPS6 HCK CREG1 DFFB SCPEP1 TRPV6 OLFM1 KLF15 IQGAP2 ALDH9A1 UGT1A9 TP63 IGF2R CSRP1 MYH10 MTCH2 THNSL2 DARS1 RGS17 ABHD1
ARRDC4 LZTFL1 RNF43 STAU2 CIDEB CDK9 RIPK4 HFE GART ARNT2 CTTN RHEB FGL2 ABCC9 KLHL41 MTERF2 PRKDC CBR3 MYB ERCC2 MCAM SULF2 PSMA2 UBE2I PTPRF
HTR3A CHST6 UNC5C CRYZL1 IGSF10 DOCK7 PLSCR2 ESCO1 NDUFB7 ARHGEF17 NUDT9 HOMER3 GUCA1A TMEM38B IWS1 FASTKD2 LDB2 UGT2B15 EREG GAST SDS RASGRP1 IFI44 ASL SFXN1
DICER1 FCGR2A GDF10 ATP2B2 GLI1 NMI SMAD5 CYP46A1 CTNND2 CELSR2 CCDC80 CELF1 SUCLA2 MICAL2 MBD2 HSD3B2 EBP CD69 GNAI1 INSIG2 ACSS2 PLD2 CCL19 SLC7A7 RPS3A
LRG1 KDELR3 PTPRK CLDN7 SERBP1 ITPR3 TMSB15B ISM2 TACR1 SYT2 NDEL1 PSMG1 LIN7C CLIC6 HSPB2 ERP27 DR1 FERMT1 NDUFA9 VRK2 MFAP5 RUNDC3B PRSS12 TMEM38A PPM1H
HIF1AN MACROD1 USP9X PDP2 FXR1 EPHA4 NIPBL UAP1L1 BPTF EIF4EBP2 CRYAA TMEM140 TIAM1 CD163 PGAM2 RPL41 LEFTY2 USP6NL TIGD2 IL33 IL23A XPNPEP3 CA3 ADH1A DNAJC8
HTRA1 GCHFR CACNA2D1 CRIP1 SCARB2 SRSF5 SLC25A5 NFIC BDKRB2 SYNCRIP CGA PTMA LIPE VIP S100G PNLIP LRP4 DNAJC10 TUBA8 CYP2R1 CPM PELO ATP5MF COL5A3 CLEC2D
FXYD1 TAX1BP1 GFPT1 KCNJ5 AIFM2 IFI44L E2F5 WNT11 FRMD4B ELOVL1 BCL11A VPS13D KIDINS220 CTSA MRPL16 SHOC2 KLF1 PSPC1 SLC38A10 GMPPA TIMM8A LGI1 PKN2 SENP6 CEPT1

Gene set: Nerve Degeneration
Link: http://ctdbase.org/detail.go?type=disease&acc=MESH:D009410
